GO term: brain-derived neurotrophic factor binding
Species: Sus scrofa
Database: Gene Ontology annotations
Description: Binding to brain-derived neurotrophic factor.
Identifier: GO:0048403
Synonyms: BDNF binding
Parent terms: is a neurotrophin binding
Aspect: molecular function
Evidence codes: IBA biological aspect of ancestor; IEA electronic annotation

Genes annotated directly (2):
- FSTL4 (follistatin like 4): enables, IEA
- NTRK2 (neurotrophic receptor tyrosine kinase 2): enables, IBA; IEA
